GO term: tumor necrosis factor-mediated signaling pathway
Species: Canis lupus familiaris
Database: Gene Ontology annotations
Description: The series of molecular signals initiated by tumor necrosis factor binding to its receptor on the surface of a cell, and ending with the regulation of a downstream cellular process, e.g. transcription.
Identifier: GO:0033209
Synonyms: tumor necrosis factor-mediated signalling pathway
Parent terms: is a cytokine-mediated signaling pathway; part of cellular response to tumor necrosis factor
Aspect: biological process
Evidence codes: IBA biological aspect of ancestor; IEA electronic annotation

Genes annotated directly (1):
- TRAF2 (TNF receptor associated factor 2): involved in, IEA; IBA

Genes annotated directly: involved in, IEA (26):
BIRC2, CARD14, CD70, FAS, FOXO3, ILK, JAK2, NFKBIA, NR2C2, PLVAP, PTK2B, PYCARD, RELA, RRAGA, ST18, TIFA, TNFRSF13C, TNFRSF17, TNFRSF18, TNFRSF1A, TNFRSF1B, TNFRSF4, TNFSF18, TRAF3, TRAF3IP2,
TRAF5

Genes annotated directly: involved in, IBA; IEA (6):
COMMD7, NSMAF, CHUK, TNF, IKBKB, TNFRSF11A
